Organism: Homo sapiens
Source: DisGeNET, all sources
Class: Finding

Score 0.1 to 0.3 (7):
- EGR2 (early growth response 2)
- HK1 (hexokinase 1)
- SOX10 (SRY-box transcription factor 10)
- CNTNAP1 (contactin associated protein 1)
- CTDP1 (CTD phosphatase 1)
- FIG4 (FIG4 phosphoinositide 5-phosphatase)
- GDAP1 (ganglioside induced differentiation associated protein 1)

Disease: Peripheral hypomyelination
UMLS: C4024927
